positive regulation of cytokinesis
Homo sapiens, Gene Ontology annotations

Any process that activates or increases the frequency, rate or extent of the division of the cytoplasm of a cell, and its separation into two daughter cells.

Identifier: GO:0032467
Synonyms: up regulation of cytokinesis; up-regulation of cytokinesis; upregulation of cytokinesis
Parent terms: is a regulation of cytokinesis; is a positive regulation of cell division; is a positive regulation of cell cycle process
Regulates: positively regulates cytokinesis
Child terms with annotated genes: positive regulation of mitotic cytokinesis (13)
Aspect: biological process
Evidence codes: IBA biological aspect of ancestor; IDA direct assay; IEA electronic annotation; IMP mutant phenotype; ISS sequence or structural similarity; TAS traceable author statement

Genes annotated directly (38):
- AURKB (aurora kinase B): involved in, IMP PMID:16103226; TAS PMID:19774610
- AURKC (aurora kinase C): involved in, TAS PMID:19774610
- CDC14A (cell division cycle 14A): involved in, IBA
- CDC14B (cell division cycle 14B): involved in, IBA
- CDC14C (cell division cycle 14C): involved in, IBA
- CDC25B (cell division cycle 25B): involved in, IMP PMID:17332740
- CDC42 (cell division cycle 42): involved in, IMP PMID:15642749
- CDC6 (cell division cycle 6): involved in, IMP PMID:21041660
- CENPV (centromere protein V): involved in, IMP PMID:18772885; IBA
- CHMP3 (charged multivesicular body protein 3): involved in, IEA
- CIT (citron rho-interacting serine/threonine kinase): involved in, IMP PMID:16431929
- CSPP1 (centrosome and spindle pole associated protein 1): involved in, IMP PMID:19129481; IEA; IBA
- CUL3 (cullin 3): involved in, IMP PMID:19261606
- CXCR5 (C-X-C motif chemokine receptor 5): involved in, IMP PMID:22888021
- DRD2 (dopamine receptor D2): involved in, IMP PMID:22888021
- DRD3 (dopamine receptor D3): involved in, IMP PMID:22888021
- ECT2 (epithelial cell transforming 2): involved in, IMP PMID:12761501; IDA PMID:15545273; IMP PMID:15642749; IMP PMID:16103226; 2 more
- GIPC1 (GIPC PDZ domain containing family member 1): involved in, IMP PMID:22888021
- KIF14 (kinesin family member 14): involved in, IMP PMID:16431929; IMP PMID:24854087
- KIF20B (kinesin family member 20B): involved in, IMP PMID:12740395
- KIF23 (kinesin family member 23): involved in, IMP PMID:16103226
- MAP10 (microtubule associated protein 10): involved in, IMP PMID:23264731; IBA
- MRGPRX2 (MAS related GPR family member X2): involved in, IMP PMID:22888021
- OPN1LW (opsin 1, long wave sensitive): involved in, IMP PMID:22888021
- OPN1MW (opsin 1, medium wave sensitive): involved in, IMP PMID:22888021
- OR1A2 (olfactory receptor family 1 subfamily A member 2): involved in, IMP PMID:22888021
- OR2A4 (olfactory receptor family 2 subfamily A member 4): involved in, IMP PMID:22888021
- PKN2 (protein kinase N2): involved in, IMP PMID:17332740
- PKP4 (plakophilin 4): involved in, IMP PMID:17115030
- PRKCE (protein kinase C epsilon): involved in, IMP PMID:18604201
- RACGAP1 (Rac GTPase activating protein 1): involved in, IMP PMID:11782313; IMP PMID:15642749; IDA PMID:16103226
- RHOA (ras homolog family member A): involved in, IMP PMID:16103226; IMP PMID:17115030
- RXFP3 (relaxin family peptide receptor 3): involved in, IMP PMID:22888021
- SPAST (spastin): involved in, IMP PMID:18997780
- SSTR5 (somatostatin receptor 5): involved in, IMP PMID:22888021
- SVIL (supervillin): involved in, ISS
- TAS1R2 (taste 1 receptor member 2): involved in, IMP PMID:22888021
- TAS2R13 (taste 2 receptor member 13): involved in, IMP PMID:22888021

Further genes annotated to more specific terms (9):
ARF6, BIRC5, CDCA8, EXOC7, INCENP, NUP62, RAB11A, RAB11FIP3, WNK1
